# erythromelalgia

Organism: Saccharomyces cerevisiae S288C
Source: Alliance of Genome Resources disease annotations
Evidence codes: IEA electronic annotation

A neuropathy that is characterized by intense, burning pain of affected extremities, severe redness and increased skin temperature.

Associated genes (1):
- CCH1 (calcium channel protein CCH1): implicated via orthology, IEA based on SCN9A (Hsa)

Identifier: DOID:9240
Synonyms: erythermalgia; erythromelalgias
Parent terms: is a peripheral vascular disease; is a neuropathy
